regulation of glycolytic process
Canis lupus familiaris, Gene Ontology annotations

Any process that modulates the frequency, rate or extent of glycolysis.

Identifier: GO:0006110
Synonyms: regulation of glycolysis involved in cellular glucose homeostasis
Parent terms: is a regulation of purine nucleotide catabolic process; is a regulation of generation of precursor metabolites and energy; is a regulation of carbohydrate catabolic process; is a regulation of ATP metabolic process
Regulates: regulates glycolytic process
Child terms with annotated genes: negative regulation of glycolytic process (12); positive regulation of glycolytic process (4)
Aspect: biological process
Evidence codes: IBA biological aspect of ancestor; IEA electronic annotation

Genes annotated directly (3):
- PRKAG1 (protein kinase AMP-activated non-catalytic subunit gamma 1): involved in, IBA
- PRKAG2 (protein kinase AMP-activated non-catalytic subunit gamma 2): involved in, IBA; IEA
- PRKAG3 (protein kinase AMP-activated non-catalytic subunit gamma 3): involved in, IBA

Genes annotated directly: involved in, IEA (6):
JMJD8 EP300 HIF1A ZBTB7A SLC2A6 OGT

Further genes annotated to more specific terms (16):
- NUPR1 (nuclear protein 1, transcriptional regulator)
- PSEN1 (presenilin 1)
- MLXIPL (MLX interacting protein like)
- TIGAR (TP53 induced glycolysis regulatory phosphatase)
- ACTN3 (actinin alpha 3)
- PRXL2C (peroxiredoxin like 2C)
- PRKACA (protein kinase cAMP-activated catalytic subunit alpha)
- FLCN (folliculin)
- HDAC4 (histone deacetylase 4)
- SIRT6 (sirtuin 6)
- PPP2CA (protein phosphatase 2 catalytic subunit alpha)
- PFKFB1 (6-phosphofructo-2-kinase/fructose-2,6-biphosphatase 1)
- CBFA2T3 (CBFA2/RUNX1 partner transcriptional co-repressor 3)
- TRIM63 (tripartite motif containing 63)
- INS (insulin)
- NCOR1 (nuclear receptor corepressor 1)
